Organism: Homo sapiens
Source: Enrichr library Reactome 2022
Set type: genes taking part in a curated pathway
Resource: https://reactome.org/download-data

Genes (12):
NT5M DPYD DPYS UPP2 UPP1 NT5C1A AGXT2 UPB1 NT5C3A NT5E NT5C SCO2

Gene set: Pyrimidine Catabolism R-HSA-73621
